Organism: Homo sapiens
Source: ChIP-Atlas target genes
Method: ChIP-seq peaks within 1 kb of the transcription start site, averaged over public experiments; at most 1,000 genes are listed

Genes ranked by mean peak score (5):
- RGPD2 (RANBP2 like and GRIP domain containing 2)
- RGPD1 (RANBP2 like and GRIP domain containing 1)
- CYP4F11 (cytochrome P450 family 4 subfamily F member 11)
- MYOD1 (myogenic differentiation 1)
- MYF5 (myogenic factor 5)

Factor: MYF6 (myogenic factor 6)
